Organism: Homo sapiens
Source: Enrichr library PFOCR Pathways 2023
Set type: genes read from a pathway figure of a published paper
Resource: https://pfocr.wikipathways.org/

Genes (11):
- C3 (complement C3)
- C5 (complement C5)
- CD14 (CD14 molecule)
- GSK3B (glycogen synthase kinase 3 beta)
- IFNG (interferon gamma)
- IRF1 (interferon regulatory factor 1)
- RAC1 (Rac family small GTPase 1)
- TCN1 (transcobalamin 1)
- TLR1 (toll like receptor 1)
- TLR2 (toll like receptor 2)
- TLR4 (toll like receptor 4)

Gene list: PMC3925422 F3
Study: PMC3925422
